Organism: Homo sapiens
Source: Harmonizome dataset Pathway Commons Protein-Protein Interactions
Set type: interacting protein
Association: protein-protein associations from low-throughput or high-throughput protein-protein interaction data
Measurement: association by data aggregation

Genes (8):
ADRB2, AMFR, APP, CAMLG, ERLIN2, RNF139, SYVN1, UBC

Set: TMUB1
transmembrane and ubiquitin-like domain containing 1.  (NCBI Entrez Gene Database, 83590)
Link: http://www.ncbi.nlm.nih.gov/gene/83590
